Relations of Homo sapiens HTR1D in curated interaction databases, through Pathway Commons

HTR1D interacts with HTR1A (BIND/BioGRID/HPRD) [PMID 11854302]; HTR1B (BIND/BioGRID/HPRD) [PMID 11854302]; S1PR1 (BIND/BioGRID/HPRD) [PMID 11854302].
HTR1D is in a complex with HTR1A (CORUM) [PMID 11854302]; HTR1B (CORUM) [PMID 11854302]; S1PR1 (CORUM) [PMID 11854302].